Organism: Homo sapiens
Source: miEAA, miRWalk Diseases mature

microRNAs (4):
hsa-miR-122-5p hsa-miR-193b-3p hsa-miR-196a-5p hsa-miR-223-3p

microRNA set: Hepatitis C
